Relations of Homo sapiens SNX32 in curated interaction databases, through Pathway Commons

SNX32 interacts with BRCA2 (IntAct/BioGRID) [PMID 28514442, 33961781]; C22orf39 (IntAct/BioGRID) [PMID 32296183]; CEP44 (IntAct/BioGRID) [PMID 28514442, 33961781]; CHMP2A (BioGRID) [PMID 33961781]; DDX39A (BioGRID) [PMID 32393512]; EML2 (IntAct/BioGRID) [PMID 32296183]; GRXCR1 (IntAct/BioGRID) [PMID 32296183]; IFFO1 (IntAct/BioGRID) [PMID 28514442, 33961781]; IGF2R (BioGRID) [PMID 35696571]; MNS1 (IntAct/BioGRID) [PMID 32296183]; NME7 (IntAct/BioGRID) [PMID 32296183]; NRP1 (BioGRID) [PMID 35696571]; PIK3R1 (IntAct/BioGRID) [PMID 28514442, 33961781]; RAD51 (IntAct/BioGRID) [PMID 28514442, 33961781]; RIGI (BioGRID) [PMID 32513696]; RNF40 (IntAct/BioGRID) [PMID 28514442, 33961781]; SNX1 (IntAct/BioGRID) [PMID 21516116, 25416956, 28514442, 32296183, 33961781]; SNX2 (IntAct/BioGRID) [PMID 28514442, 32296183, 33961781]; SNX30 (IntAct) [PMID 23085988]; SNX6 (IntAct/BioGRID) [PMID 28514442, 33961781]; SPANXB1 (IntAct/BioGRID) [PMID 32296183]; TEX11 (BioGRID) [PMID 30217970]; TFIP11 (IntAct/BioGRID) [PMID 32296183]; TSG101 (BioGRID) [PMID 30217970].